Organism: Mus musculus
Source: Gene Ontology annotations
Aspect: molecular function
Evidence codes: IBA biological aspect of ancestor; IDA direct assay; IEA electronic annotation; ISO sequence orthology

Genes annotated directly (1):
- Gnmt: enables, IDA PMID:15340920; IEA; IBA; ISO

GO term: glycine N-methyltransferase activity
Catalysis of the reaction: S-adenosyl-L-methionine + glycine = S-adenosyl-L-homocysteine + sarcosine.
Identifier: GO:0017174
Parent terms: is a N-methyltransferase activity; is a S-adenosylmethionine-dependent methyltransferase activity
